Disease: multiple mitochondrial dysfunctions syndrome 10
Species: Rattus norvegicus
Database: Rat Genome Database disease ontology annotations
Description: A multiple mitochondrial dysfunctions syndrome characterized by proximal and axial muscle weakness, fluctuating creatine kinase elevation, respiratory insufficiency and central nervous symptoms, including learning difficulties and neurobehavioral comorbidities, that has material basis in compound heterozygous mutation in the CIAO1 gene on chromosome 2q11.
Identifier: DOID:0070737
Synonyms: MMDS10
Parent terms: is a autosomal recessive disease; is a multiple mitochondrial dysfunctions syndrome
Evidence codes: ISO sequence orthology

Genes annotated directly (1):
- Ciao1 (cytosolic iron-sulfur assembly component 1): ISO from OMIM; ISO from ClinVar PMID:25741868
